Gene list: Differentiation Pathway(Homo sapiens)
Species: Homo sapiens
Database: Harmonizome dataset WikiPathways Pathways 2014
Link: http://www.wikipathways.org/instance/WP2848_r80009
Set type: pathway

Genes (47):
NT5E, BMP4, CXCR1, FGF2, WNT1, EPO, WNT5A, KIT, PDGFB, NOG, HGF, KITLG, SHH, WNT2B, FST, WNT3A, NODAL, CSF1R, IL11, ALK, IGF1, IL6R, TGFB1, INS, TNFSF11,
IL3, NOTCH1, FGF8, PDGFA, IL6, GDF5, INHBA, DKK1, WNT7B, CSF1, VEGFA, FLT3LG, FGF10, TF, EGF, WNT2, TPO, TGFB3, FGF4, FGF1, LEFTY1, CNTF
